# mitochondrial mRNA catabolic process

Organism: Macaca mulatta
Source: Gene Ontology annotations
Aspect: biological process
Evidence codes: IBA biological aspect of ancestor; IEA electronic annotation

The chemical reactions and pathways resulting in the breakdown of mRNA transcribed from the mitochondrial genome and occurring in the mitochondrion.

Genes annotated directly (3):
- PDE12 (phosphodiesterase 12): involved in, IEA
- PNPT1 (polyribonucleotide nucleotidyltransferase 1): involved in, IEA; IBA
- SUPV3L1 (Suv3 like RNA helicase): involved in, IEA

Identifier: GO:0000958
Parent terms: is a mitochondrial RNA catabolic process; is a mRNA catabolic process
Child terms with annotated genes: mitochondrial mRNA surveillance (1)
